Organism: Rattus norvegicus
Source: Rat Genome Database disease ontology annotations
Evidence codes: ISO sequence orthology

Genes annotated directly (1):
- Pex5 (peroxisomal biogenesis factor 5): ISO from ClinVar PMID:25741868

Disease: Cerebrohepatorenal Syndrome, Variant Types
Identifier: DOID:9003063
Synonyms: Zellweger Syndrome, Variant Types
Parent terms: is a Zellweger syndrome
